Phenotype: third ventricle
Species: Danio rerio
Database: ZFIN single-gene phenotypes, by affected structure or process
Description: Fluid-filled brain cavity.
Identifier: ZFA:0000161
Synonyms: 3rd ventricle; diencephalic ventricle; diencephalic vesicle; ventriculus diencephali
Parent terms: is a anatomical entity; is a multi-tissue structure; part of diencephalon; part of ventricular system
Child terms with annotated genes: lateral recess (1); choroid plexus third ventricle (3); posterior recess (1)
Aspect: zebrafish anatomy

Genes whose perturbation gives this phenotype (26):
- lrrc8ab (leucine rich repeat containing 8 VRAC subunit Ab): (decreased area) AB + CRISPR1-lrrc8ab + CRISPR2-lrrc8ab + CRISPR3-lrrc8ab + CRISPR4-lrrc8ab ZDB-PUB-200118-1; (decreased area) AB + MO1-lrrc8ab ZDB-PUB-200118-1
- pnpo (pyridoxamine 5'-phosphate oxidase): (open) AB + MO1-pnpo ZDB-PUB-191017-6; (morphology) AB + MO1-pnpo ZDB-PUB-191017-6
- adarb1a (adenosine deaminase RNA specific B1a): (increased size) WT + MO1-adarb1a + MO4-tp53 ZDB-PUB-140514-8; (increased size) WT + MO2-adarb1a ZDB-PUB-140514-8; (increased size) WT + MO1-adarb1a ZDB-PUB-140514-8
- unm_zf629: (morphology) unm_zf629<zf629/zf629>; sj2Tg ZDB-PUB-141127-2
- hmgb1a (high mobility group box 1a): (compartment boundary inconspicuous) WT + MO3-hmgb1a ZDB-PUB-110518-55
- epb41l5 (erythrocyte membrane protein band 4.1 like 5): (decreased volume) epb41l5<b781/b781> ZDB-PUB-080209-7; (absent) epb41l5<b781/b781> ZDB-PUB-080209-7
- gria2a (glutamate ionotropic receptor AMPA type subunit 2a): (increased size) WT + MO1-gria2a ZDB-PUB-140514-8
- her2 (hairy-related 2): (increased size) TU + MO2-her2 ZDB-PUB-141203-63
- txnb (thioredoxin b): (hydrocephalic) WT + MO1-txnb + MO5-tp53 ZDB-PUB-190717-5
- kcng4b (potassium voltage-gated channel modifier subfamily G member 4b): (neuroepithelial cell apical-basal polarity) AB + MO1-kcng4b ZDB-PUB-161013-4; (cell mislocalised) kca6Tg + MO1-kcng4b ZDB-PUB-161013-4; (neuroepithelial cell structure) kca6Tg + MO1-kcng4b ZDB-PUB-161013-4; 7 more
- sec61a1a (SEC61 translocon subunit alpha 1a): (columnar/cuboidal epithelial cell circular) sec61a1a<c163/c163> (AB) ZDB-PUB-111011-18; (columnar/cuboidal epithelial cell cellular adhesivity third ventricle columnar/cuboidal epithelial cell) sec61a1a<c163/c163> (AB) ZDB-PUB-111011-18; (epithelium morphology) sec61a1a<c163/c163> (AB) ZDB-PUB-111011-18
- sart1 (spliceosome associated factor 1, recruiter of U4/U6.U5 tri-snRNP): (morphology) sart1<zf633/zf633>; sj2Tg ZDB-PUB-141127-2
- nsd2 (nuclear receptor binding SET domain protein 2): (increased size) nsd2<zf2078/zf2078> ZDB-PUB-170628-1; (increased size) nsd2<zf2077/zf2077> ZDB-PUB-170628-1
- gli2a (GLI family zinc finger 2a): (increased size) gli2a<ty17a/ty17a> ZDB-PUB-970210-35; (increased size) gli2a<ty119/ty119> ZDB-PUB-970210-35
- unm_zf632: (decreased size) unm_zf632<zf632/zf632>; sj2Tg ZDB-PUB-141127-2
- unm_zf634: (absent) unm_zf634<zf634/zf634>; sj2Tg ZDB-PUB-141127-2
- sspo (SCO-spondin): (lacks all parts of type Reissner's fiber) sspo<icm15/icm15> ZDB-PUB-180731-1; (lacks all parts of type Reissner's fiber) sspo<icm13/icm13> ZDB-PUB-180731-1
- rax (retina and anterior neural fold homeobox): (anatomical region absent) rx3<w29/w29> ZDB-PUB-160619-3
- tfpi2 (tissue factor pathway inhibitor 2): (decreased size) AB + MO1-tfpi2 + MO4-tp53 ZDB-PUB-130710-59; (decreased size) AB + MO1-tfpi2 ZDB-PUB-130710-59
- lrrc8aa (leucine rich repeat containing 8 VRAC subunit Aa): (decreased area) AB + MO3-lrrc8aa ZDB-PUB-200118-1; (decreased area) AB + CRISPR1-lrrc8aa + CRISPR2-lrrc8aa + CRISPR3-lrrc8aa + CRISPR4-lrrc8aa ZDB-PUB-200118-1
- disc1 (DISC1 scaffold protein): (absent) disc1<fh292/fh292> (TL) ZDB-PUB-170324-2; (absent) disc1<fh291/fh291> (TL) ZDB-PUB-170324-2
- ift54 (intraflagellar transport 54): (cerebrospinal fluid circulation arrested) traf3ip1<tp49d/tp49d> ZDB-PUB-190108-3; (motile cilium absent) traf3ip1<tp49d/tp49d> ZDB-PUB-190108-3
- sfpq (splicing factor proline/glutamine-rich): (decreased size) WT + MO1-sfpq ZDB-PUB-070330-42; (decreased size) sfpq<tr241/tr241> ZDB-PUB-070330-42
- tfap2e (transcription factor AP-2 epsilon): (increased size) sb2Tg + MO3-tfap2e ZDB-PUB-250109-32
- gabra2a (gamma-aminobutyric acid type A receptor subunit alpha2a): (cell apoptotic) AB + MO1-gabra2a ZDB-PUB-171113-12
- odad3 (outer dynein arm docking complex subunit 3): (mislocalised) odad3<ts272/ts272> ZDB-PUB-200511-1

Further genes annotated to more specific terms (4):
bsx, ccdc57, katnb1, unm_zf628
